mitotic sister chromatid cohesion (GO:0007064)
Saccharomyces cerevisiae, YeastEnrichr library GO Biological Process 2018

Set type: genes annotated to a Gene Ontology biological process

Genes (39):
- AFT1 (DNA-binding transcription factor AFT1)
- BIM1 (microtubule-binding protein BIM1)
- CHL1 (DNA helicase)
- CHL4 (Chl4p)
- CSM3 (Csm3p)
- CTF18 (Ctf18p)
- CTF19 (Ctf19p)
- CTF3 (Ctf3p)
- CTF4 (chromatin-binding protein CTF4)
- CTF8 (Ctf8p)
- DCC1 (Dcc1p)
- ECO1 (Eco1p)
- ELG1 (Elg1p)
- ESC2 (Esc2p)
- GPN2 (GTPase GPN2)
- GPN3 (putative signal sequence-binding GTPase GPN3)
- IML3 (Iml3p)
- IRR1 (cohesin subunit IRR1)
- KAR3 (Kar3p)
- MCD1 (kleisin alpha)
- MCM16 (Mcm16p)
- MCM21 (Mcm21p)
- MCM22 (Mcm22p)
- MPS3 (Mps3p)
- MRC1 (chromatin-modulating protein MRC1)
- NPA3 (GTPase NPA3)
- PDS5 (sister chromatid cohesion factor PDS5)
- POL2 (DNA polymerase epsilon catalytic subunit)
- POL30 (proliferating cell nuclear antigen)
- RAD30 (DNA-directed DNA polymerase eta)
- RAD61 (Rad61p)
- RMI1 (Rmi1p)
- SCC2 (cohesin-loading factor complex subunit SCC2)
- SCC4 (cohesin-loading factor complex subunit SCC4)
- SMC1 (cohesin subunit SMC1)
- SMC3 (cohesin subunit SMC3)
- TOF1 (Tof1p)
- TOP3 (DNA topoisomerase 3)
- VIK1 (Vik1p)
